Lymphoma_Dickens10_97genes
Homo sapiens, GeneSigDB

Supplementary Table 2a: Genes in the 97-gene expression signature

Tissue: Lymphoma
Study organism: Human
Platform: affy_U133Plus2
Source paper: PMID 20215539, SuppTable2a1

Genes (93):
- ACIN1 (apoptotic chromatin condensation inducer 1)
- ANXA5 (annexin A5)
- API5 (apoptosis inhibitor 5)
- ARF6 (ARF GTPase 6)
- ARHGEF6 (Rac/Cdc42 guanine nucleotide exchange factor 6)
- B3GNT4 (UDP-GlcNAc:betaGal beta-1,3-N-acetylglucosaminyltransferase 4)
- BAD (BCL2 associated agonist of cell death)
- BAG4 (BAG cochaperone 4)
- BARD1 (BRCA1 associated RING domain 1)
- BCL6 (BCL6 transcription repressor)
- BID (BH3 interacting domain death agonist)
- BIK (BCL2 interacting killer)
- BIRC3 (baculoviral IAP repeat containing 3)
- BIRC5 (baculoviral IAP repeat containing 5)
- BUB1B (BUB1 mitotic checkpoint serine/threonine kinase B)
- CASP2 (caspase 2)
- CASP8 (caspase 8)
- CD40 (CD40 molecule)
- CLN3 (CLN3 lysosomal/endosomal transmembrane protein, battenin)
- CSE1L (chromosome segregation 1 like)
- CUL1 (cullin 1)
- CUL3 (cullin 3)
- CYCS (cytochrome c, somatic)
- CYFIP2 (cytoplasmic FMR1 interacting protein 2)
- DEDD (death effector domain containing)
- DEDD2 (death effector domain containing 2)
- DGCR6 (DiGeorge syndrome critical region gene 6)
- DGCR6L (DiGeorge syndrome critical region gene 6 like)
- DIABLO (diablo IAP-binding mitochondrial protein)
- DNAJA3 (DnaJ heat shock protein family (Hsp40) member A3)
- DNAJB6 (DnaJ heat shock protein family (Hsp40) member B6)
- DNM1L (dynamin 1L)
- DONSON (DNA replication fork stabilization factor DONSON)
- EIF2AK2 (eukaryotic translation initiation factor 2 alpha kinase 2)
- FAF1 (Fas associated factor 1)
- FASTKD2 (FASTK mitochondrial RNA regulator 2)
- FASTKD3 (FASTK mitochondrial RNA regulator 3)
- FBXO11 (F-box protein 11)
- FIS1 (fission, mitochondrial 1)
- FLACC1 (flagellum associated containing coiled-coil domains 1)
- FOXO3 (forkhead box O3)
- GPR65 (G protein-coupled receptor 65)
- GPX1 (glutathione peroxidase 1)
- HDAC1 (histone deacetylase 1)
- HDAC3 (histone deacetylase 3)
- HSPE1 (heat shock protein family E (Hsp10) member 1)
- HTATIP2 (HIV-1 Tat interactive protein 2)
- ITM2B (integral membrane protein 2B)
- MARCKSL1 (MARCKS like 1)
- MSH6 (mutS homolog 6)
- NDUFS1 (NADH:ubiquinone oxidoreductase core subunit S1)
- NIT1 (nitrilase 1)
- NUP62 (nucleoporin 62)
- P2RX1 (purinergic receptor P2X 1)
- PDCD10 (programmed cell death 10)
- PIK3R2 (phosphoinositide-3-kinase regulatory subunit 2)
- PLEKHF1 (pleckstrin homology and FYVE domain containing 1)
- PRKAA1 (protein kinase AMP-activated catalytic subunit alpha 1)
- PRODH (proline dehydrogenase 1)
- PSMC5 (proteasome 26S subunit, ATPase 5)
- PTEN (phosphatase and tensin homolog)
- PTENP1 (phosphatase and tensin homolog pseudogene 1)
- RAD21 (RAD21 cohesin complex component)
- RASA1 (RAS p21 protein activator 1)
- RHOA (ras homolog family member A)
- RNF130 (ring finger protein 130)
- RNF34 (ring finger protein 34)
- RNF7 (ring finger protein 7)
- RRAGC (Ras related GTP binding C)
- RTN4 (reticulon 4)
- RYBP (RING1 and YY1 binding protein)
- SERINC3 (serine incorporator 3)
- SETX (senataxin)
- SLAMF7 (SLAM family member 7)
- SMARCD2 (SWI/SNF related BAF chromatin remodeling complex subunit D2)
- SOCS3 (suppressor of cytokine signaling 3)
- SON (SON DNA and RNA binding protein)
- STAMBP (STAM binding protein)
- STK3 (serine/threonine kinase 3)
- TCTN3 (tectonic family member 3)
- TIA1 (TIA1 cytotoxic granule associated RNA binding protein)
- TNFRSF14 (TNF receptor superfamily member 14)
- TNFRSF21 (TNF receptor superfamily member 21)
- TNFSF12 (TNF superfamily member 12)
- TNFSF13 (TNF superfamily member 13)
- TP53 (tumor protein p53)
- TPD52L1 (TPD52 like 1)
- TPT1 (tumor protein, translationally-controlled 1)
- TSC22D3 (TSC22 domain family member 3)
- UBE4B (ubiquitination factor E4B)
- UTP11 (UTP11 small subunit processome component)
- XRCC4 (X-ray repair cross complementing 4)
- ZC3HC1 (zinc finger C3HC-type containing 1)
